Organism: Danio rerio
Source: Gene Ontology annotations
Aspect: biological process
Evidence codes: IEA electronic annotation

Genes annotated directly (1):
- casp3b (caspase 3, apoptosis-related cysteine peptidase b): involved in, IEA

Further genes annotated to more specific terms (6):
xkr8.4, dicer1, xkr6a, xkr8.1, xkr8.2, xkr6b

GO term: execution phase of apoptosis
A stage of the apoptotic process that starts with the controlled breakdown of the cell through the action of effector caspases or other effector molecules (e.g. cathepsins, calpains etc.). Key steps of the execution phase are rounding-up of the cell, retraction of pseudopodes, reduction of cellular volume (pyknosis), chromatin condensation, nuclear fragmentation (karyorrhexis), plasma membrane blebbing and fragmentation of the cell into apoptotic bodies. When the execution phase is completed, the cell has died.
Identifier: GO:0097194
Synonyms: execution phase of apoptotic process
Parent terms: is a cellular process; part of apoptotic process
Child terms with annotated genes: cellular component disassembly involved in execution phase of apoptosis (1); phosphatidylserine exposure on apoptotic cell surface (5)
